# gga-miR-7449-5p

Organism: Gallus gallus
Source: miRDB v6.0
Method: targets predicted by MirTarget, scored from 50 to 100; a score above 80 is most likely real

Predicted targets, score 80 to 90 (12):
- ARL15 (ADP ribosylation factor like GTPase 15)
- BCL11A (BCL11 transcription factor A)
- DDHD1 (DDHD domain containing 1)
- DGKH (diacylglycerol kinase eta)
- FYCO1 (FYVE and coiled-coil domain autophagy adaptor 1)
- NAPEPLD (N-acyl phosphatidylethanolamine phospholipase D)
- NXNL2 (nucleoredoxin-like 2)
- PAPD5 (poly(A) RNA polymerase D5, non-canonical)
- RNF103 (ring finger protein 103)
- RUNX1T1 (RUNX1 translocation partner 1)
- SRD5A1 (steroid-5-alpha-reductase, alpha polypeptide 1 (3-oxo-5 alpha-steroid delta 4-dehydrogenase alpha 1))
- TTI2 (TELO2 interacting protein 2)

Predicted targets, score 90 to 100 (6):
ANKRD13C, BTD, ELAVL4, RHEB, SMARCAD1, UBE2G1

Transcript models since retired from RefSeq, score 80 or more (5):
XM_015277566, XM_015277567, XM_015290948, XM_015290950, XM_015290952
